Organism: Homo sapiens
Source: DrugCentral

Targets (12):
- CHRM5 (cholinergic receptor muscarinic 5): pKi 7.62; gpcr
- GRIN2A (glutamate ionotropic receptor NMDA type subunit 2A): pKi 5.77; ion channel
- CHRM1 (cholinergic receptor muscarinic 1): antagonist; mechanism of action; pKi 8.337; gpcr
- GRIN1 (glutamate ionotropic receptor NMDA type subunit 1): pKi 5.77; ion channel
- GRIN3A (glutamate ionotropic receptor NMDA type subunit 3A): pKi 5.77; ion channel
- GRIN2C (glutamate ionotropic receptor NMDA type subunit 2C): pKi 5.77; ion channel
- CHRM4 (cholinergic receptor muscarinic 4): pKi 8.155; gpcr
- CHRM3 (cholinergic receptor muscarinic 3): pKi 7.907; gpcr
- GRIN3B (glutamate ionotropic receptor NMDA type subunit 3B): pKi 5.77; ion channel
- CHRM2 (cholinergic receptor muscarinic 2): pKi 7.602; gpcr
- GRIN2B (glutamate ionotropic receptor NMDA type subunit 2B): pKi 5.77; ion channel
- GRIN2D (glutamate ionotropic receptor NMDA type subunit 2D): pKi 5.77; ion channel

Compound: procyclidine
